Organism: Caenorhabditis elegans
Source: WormEnrichr library GO Cellular Component 2018
Set type: genes annotated to a Gene Ontology cellular component

Genes (22):
- rsp-6 (putative splicing factor, arginine/serine-rich 6)
- sut-6 (FHA domain-containing protein)
- syd-9 (Zinc finger protein syd-9)
- sor-1 (Sop-2-related protein 1)
- let-756 (Protein let-756)
- rsp-2 (putative splicing factor, arginine/serine-rich 2)
- rsp-3 (putative splicing factor, arginine/serine-rich 3)
- Y57G11A.5 (RRM domain-containing protein)
- sydn-1 (Synaptic defective enhancer 1)
- unc-75 (RRM domain-containing protein)
- uaf-1 (Splicing factor U2AF 65 kDa subunit)
- rsp-4 (putative splicing factor, arginine/serine-rich 4)
- sop-2 (Polycomb protein sop-2;SAM domain-containing protein)
- exc-7 (RRM domain-containing protein)
- vab-23 (C4H2-type domain-containing protein)
- rbd-1 (RRM domain-containing protein)
- rsr-2 (SRRM2 protein homolog rsr-2)
- sut-2 (Zinc finger CCCH domain-containing protein 14)
- sup-12 (RRM domain-containing protein)
- cyn-11 (Peptidyl-prolyl cis-trans isomerase 11)
- cpf-2 (RRM domain-containing protein)
- pfs-2 (pre-mRNA 3' end processing protein pfs-2)

Gene list: nuclear speck (GO:0016607)
